regulation of sister chromatid segregation
Homo sapiens, miEAA, miRPathDB GO Biological process mature

microRNAs (11):
hsa-miR-100-5p hsa-miR-101-3p hsa-miR-149-5p hsa-miR-192-5p hsa-miR-193b-3p hsa-miR-215-5p hsa-miR-26a-5p hsa-miR-34a-3p hsa-miR-34c-3p hsa-miR-615-3p hsa-miR-885-5p
